microRNA set: NONHSAG051813
Species: Homo sapiens
Database: miEAA, NPInter mature

microRNAs (9):
hsa-miR-373-3p, hsa-miR-302b-3p, hsa-miR-372-3p, hsa-miR-106b-3p, hsa-miR-302a-3p, hsa-miR-302d-3p, hsa-miR-20b-3p, hsa-miR-4644, hsa-miR-106a-3p
